cornea development in camera-type eye
Canis lupus familiaris, Gene Ontology annotations

The progression of the cornea over time, from its formation to the mature structure. The cornea is the transparent structure that covers the anterior of the eye.

Identifier: GO:0061303
Parent terms: is a animal gross anatomical part developmental process; part of camera-type eye development
Child terms with annotated genes: avascular cornea development in camera-type eye (1)
Aspect: biological process
Evidence codes: IEA electronic annotation

Genes annotated directly: involved in, IEA (4):
- FOXE3 (forkhead box E3)
- KRT12 (keratin 12)
- PRICKLE1 (prickle planar cell polarity protein 1)
- SOX11 (SRY-box transcription factor 11)

Further genes annotated to more specific terms (1):
- ANGPTL7 (angiopoietin like 7)
